Gene set: endolysosome
Species: Homo sapiens
Database: Harmonizome dataset COMPARTMENTS Curated Protein Localization Evidence Scores
Description: An transient hybrid organelle formed by fusion of a late endosome with a lysosome, and in which active degradation takes place. (Gene Ontology, GO_0036019)
Set type: cellular component
Association: protein-cellular component associations by integrating evidence from manual literature curation
Measurement: association by literature curation

Genes (9):
- CTSK (cathepsin K)
- CTSL (cathepsin L)
- CTSB (cathepsin B)
- CTSS (cathepsin S)
- TLR3 (toll like receptor 3)
- TLR7 (toll like receptor 7)
- TLR8 (toll like receptor 8)
- TLR9 (toll like receptor 9)
- HRG (histidine rich glycoprotein)
